Organism: Gallus gallus
Source: Gene Ontology annotations
Aspect: biological process
Evidence codes: IBA biological aspect of ancestor; IEA electronic annotation

Genes annotated directly (3):
- MYO9B (myosin IXB): involved in, IBA
- ITGB1 (integrin subunit beta 1): involved in, IEA
- SNX1 (sorting nexin 1): involved in, IEA

GO term: lamellipodium morphogenesis
A process that is carried out at the cellular level and in which the structure of a lamellipodium is organized.
Identifier: GO:0072673
Parent terms: is a lamellipodium organization; is a plasma membrane bounded cell projection morphogenesis
